cell adhesion mediated by integrin (GO:0033627)
Homo sapiens, miEAA, GO Annotations indirect mature

microRNAs (507):
hsa-let-7a-3p hsa-let-7a-5p hsa-let-7b-3p hsa-let-7b-5p hsa-let-7c-5p hsa-let-7d-5p hsa-let-7e-5p hsa-let-7f-1-3p hsa-let-7f-5p hsa-let-7g-5p hsa-let-7i-5p hsa-miR-1-3p hsa-miR-101-3p hsa-miR-103a-3p hsa-miR-106a-5p hsa-miR-106b-5p hsa-miR-107 hsa-miR-1180-5p hsa-miR-122-3p hsa-miR-122-5p hsa-miR-1225-3p hsa-miR-1226-3p hsa-miR-1228-3p hsa-miR-1229-3p hsa-miR-1233-3p
hsa-miR-1236-3p hsa-miR-124-3p hsa-miR-1247-3p hsa-miR-1249-5p hsa-miR-1252-3p hsa-miR-1255a hsa-miR-1255b-5p hsa-miR-125a-3p hsa-miR-125a-5p hsa-miR-125b-1-3p hsa-miR-125b-5p hsa-miR-126-3p hsa-miR-126-5p hsa-miR-1273h-5p hsa-miR-1277-5p hsa-miR-1279 hsa-miR-1287-5p hsa-miR-129-5p hsa-miR-1293 hsa-miR-1295b-5p hsa-miR-1297 hsa-miR-130a-5p hsa-miR-130b-3p hsa-miR-130b-5p hsa-miR-1321
hsa-miR-1323 hsa-miR-133a-3p hsa-miR-134-5p hsa-miR-135b-3p hsa-miR-136-3p hsa-miR-138-2-3p hsa-miR-140-3p hsa-miR-140-5p hsa-miR-142-3p hsa-miR-143-3p hsa-miR-144-5p hsa-miR-145-5p hsa-miR-1468-3p hsa-miR-146a-5p hsa-miR-148a-3p hsa-miR-148b-3p hsa-miR-149-3p hsa-miR-149-5p hsa-miR-152-3p hsa-miR-154-3p hsa-miR-155-5p hsa-miR-15a-5p hsa-miR-15b-5p hsa-miR-16-5p hsa-miR-17-3p
hsa-miR-17-5p hsa-miR-181a-5p hsa-miR-181b-5p hsa-miR-181c-5p hsa-miR-181d-5p hsa-miR-1827 hsa-miR-183-3p hsa-miR-183-5p hsa-miR-186-5p hsa-miR-188-5p hsa-miR-18a-5p hsa-miR-18b-5p hsa-miR-190a-3p hsa-miR-1910-5p hsa-miR-1912-3p hsa-miR-192-5p hsa-miR-194-5p hsa-miR-195-5p hsa-miR-196a-3p hsa-miR-196a-5p hsa-miR-1976 hsa-miR-199a-3p hsa-miR-199a-5p hsa-miR-199b-3p hsa-miR-199b-5p
hsa-miR-19a-3p hsa-miR-19b-1-5p hsa-miR-19b-3p hsa-miR-202-3p hsa-miR-204-5p hsa-miR-205-5p hsa-miR-20a-3p hsa-miR-20a-5p hsa-miR-20b-5p hsa-miR-21-5p hsa-miR-2114-5p hsa-miR-212-5p hsa-miR-215-5p hsa-miR-218-5p hsa-miR-219b-3p hsa-miR-221-5p hsa-miR-222-5p hsa-miR-223-3p hsa-miR-223-5p hsa-miR-2278 hsa-miR-23a-3p hsa-miR-23b-3p hsa-miR-23c hsa-miR-24-3p hsa-miR-25-3p
hsa-miR-25-5p hsa-miR-2682-5p hsa-miR-26a-5p hsa-miR-26b-5p hsa-miR-297 hsa-miR-29a-3p hsa-miR-29b-3p hsa-miR-29c-3p hsa-miR-300 hsa-miR-302a-3p hsa-miR-302b-3p hsa-miR-302b-5p hsa-miR-302c-3p hsa-miR-302d-3p hsa-miR-302d-5p hsa-miR-302e hsa-miR-302f hsa-miR-3064-5p hsa-miR-3065-3p hsa-miR-3065-5p hsa-miR-30a-3p hsa-miR-30a-5p hsa-miR-30b-3p hsa-miR-30b-5p hsa-miR-30c-1-3p
hsa-miR-30c-2-3p hsa-miR-30c-5p hsa-miR-30d-3p hsa-miR-30d-5p hsa-miR-30e-3p hsa-miR-30e-5p hsa-miR-31-5p hsa-miR-3121-5p hsa-miR-3122 hsa-miR-3126-3p hsa-miR-3130-5p hsa-miR-3133 hsa-miR-3162-5p hsa-miR-3173-3p hsa-miR-3176 hsa-miR-3183 hsa-miR-3189-3p hsa-miR-3190-5p hsa-miR-32-5p hsa-miR-320a-3p hsa-miR-329-3p hsa-miR-330-5p hsa-miR-335-5p hsa-miR-338-3p hsa-miR-33a-5p
hsa-miR-33b-5p hsa-miR-34a-5p hsa-miR-34b-5p hsa-miR-34c-5p hsa-miR-3529-3p hsa-miR-3609 hsa-miR-3612 hsa-miR-3613-3p hsa-miR-362-3p hsa-miR-3622b-5p hsa-miR-363-3p hsa-miR-363-5p hsa-miR-3646 hsa-miR-3652 hsa-miR-3659 hsa-miR-3661 hsa-miR-367-3p hsa-miR-3682-3p hsa-miR-3689a-3p hsa-miR-3689b-3p hsa-miR-3689c hsa-miR-3691-3p hsa-miR-371a-5p hsa-miR-371b-5p hsa-miR-372-3p
hsa-miR-372-5p hsa-miR-373-3p hsa-miR-373-5p hsa-miR-375-3p hsa-miR-376a-3p hsa-miR-376a-5p hsa-miR-376b-3p hsa-miR-377-5p hsa-miR-378a-5p hsa-miR-381-3p hsa-miR-382-3p hsa-miR-383-3p hsa-miR-3910 hsa-miR-3913-5p hsa-miR-3919 hsa-miR-3922-3p hsa-miR-3924 hsa-miR-3926 hsa-miR-3929 hsa-miR-3934-5p hsa-miR-3941 hsa-miR-424-5p hsa-miR-4257 hsa-miR-4262 hsa-miR-4263
hsa-miR-4266 hsa-miR-4267 hsa-miR-4279 hsa-miR-4284 hsa-miR-4292 hsa-miR-4302 hsa-miR-4308 hsa-miR-432-3p hsa-miR-4325 hsa-miR-4430 hsa-miR-4433a-3p hsa-miR-4452 hsa-miR-4457 hsa-miR-4458 hsa-miR-4465 hsa-miR-4468 hsa-miR-4478 hsa-miR-4482-5p hsa-miR-4483 hsa-miR-4493 hsa-miR-4495 hsa-miR-449a hsa-miR-449b-5p hsa-miR-449c-5p hsa-miR-4500
hsa-miR-4501 hsa-miR-4505 hsa-miR-4506 hsa-miR-450a-1-3p hsa-miR-451b hsa-miR-452-3p hsa-miR-452-5p hsa-miR-4520-5p hsa-miR-4521 hsa-miR-4537 hsa-miR-4539 hsa-miR-455-3p hsa-miR-4639-3p hsa-miR-4652-3p hsa-miR-4658 hsa-miR-4666a-3p hsa-miR-4666a-5p hsa-miR-4667-3p hsa-miR-4668-5p hsa-miR-4694-5p hsa-miR-4695-5p hsa-miR-4697-3p hsa-miR-4709-3p hsa-miR-4716-3p hsa-miR-4720-3p
hsa-miR-4720-5p hsa-miR-4722-3p hsa-miR-4723-3p hsa-miR-4723-5p hsa-miR-4728-5p hsa-miR-4729 hsa-miR-4733-3p hsa-miR-4735-3p hsa-miR-4739 hsa-miR-4740-3p hsa-miR-4753-3p hsa-miR-4756-5p hsa-miR-4764-3p hsa-miR-4779 hsa-miR-4789-3p hsa-miR-4789-5p hsa-miR-4796-3p hsa-miR-4799-3p hsa-miR-4799-5p hsa-miR-4804-3p hsa-miR-484 hsa-miR-485-5p hsa-miR-486-3p hsa-miR-486-5p hsa-miR-487a-3p
hsa-miR-497-5p hsa-miR-5000-5p hsa-miR-5001-3p hsa-miR-5004-3p hsa-miR-5010-3p hsa-miR-5011-5p hsa-miR-5094 hsa-miR-511-3p hsa-miR-512-3p hsa-miR-513c-5p hsa-miR-514b-5p hsa-miR-515-5p hsa-miR-5195-3p hsa-miR-519d-3p hsa-miR-519d-5p hsa-miR-519e-5p hsa-miR-520a-3p hsa-miR-520b-3p hsa-miR-520c-3p hsa-miR-520d-3p hsa-miR-520d-5p hsa-miR-520e-3p hsa-miR-520f-3p hsa-miR-524-5p hsa-miR-526b-3p
hsa-miR-539-5p hsa-miR-543 hsa-miR-548a-5p hsa-miR-548ab hsa-miR-548ac hsa-miR-548ad-5p hsa-miR-548ae-3p hsa-miR-548ae-5p hsa-miR-548ah-3p hsa-miR-548ah-5p hsa-miR-548aj-3p hsa-miR-548aj-5p hsa-miR-548ak hsa-miR-548am-3p hsa-miR-548am-5p hsa-miR-548ap-5p hsa-miR-548aq-3p hsa-miR-548aq-5p hsa-miR-548ar-5p hsa-miR-548as-5p hsa-miR-548at-5p hsa-miR-548au-5p hsa-miR-548aw hsa-miR-548ay-5p hsa-miR-548az-5p
hsa-miR-548b-5p hsa-miR-548bb-3p hsa-miR-548bb-5p hsa-miR-548c-3p hsa-miR-548c-5p hsa-miR-548d-3p hsa-miR-548d-5p hsa-miR-548f-5p hsa-miR-548g-5p hsa-miR-548h-3p hsa-miR-548h-5p hsa-miR-548i hsa-miR-548j-3p hsa-miR-548j-5p hsa-miR-548l hsa-miR-548n hsa-miR-548o-3p hsa-miR-548o-5p hsa-miR-548s hsa-miR-548t-5p hsa-miR-548w hsa-miR-548x-3p hsa-miR-548x-5p hsa-miR-548y hsa-miR-548z
hsa-miR-5580-5p hsa-miR-5582-5p hsa-miR-5585-5p hsa-miR-5588-5p hsa-miR-5589-3p hsa-miR-559 hsa-miR-567 hsa-miR-5680 hsa-miR-5693 hsa-miR-5695 hsa-miR-5697 hsa-miR-5698 hsa-miR-574-5p hsa-miR-576-5p hsa-miR-5787 hsa-miR-579-3p hsa-miR-580-3p hsa-miR-590-5p hsa-miR-603 hsa-miR-605-3p hsa-miR-6086 hsa-miR-6089 hsa-miR-6126 hsa-miR-615-3p hsa-miR-616-5p
hsa-miR-631 hsa-miR-633 hsa-miR-636 hsa-miR-640 hsa-miR-647 hsa-miR-649 hsa-miR-6499-3p hsa-miR-650 hsa-miR-6501-3p hsa-miR-6504-5p hsa-miR-6507-5p hsa-miR-6513-3p hsa-miR-6513-5p hsa-miR-6515-3p hsa-miR-6516-5p hsa-miR-652-5p hsa-miR-656-3p hsa-miR-658 hsa-miR-664b-3p hsa-miR-665 hsa-miR-6722-5p hsa-miR-6727-3p hsa-miR-6731-3p hsa-miR-6732-5p hsa-miR-6744-5p
hsa-miR-6745 hsa-miR-6746-5p hsa-miR-6747-3p hsa-miR-6752-5p hsa-miR-6756-5p hsa-miR-6757-5p hsa-miR-6760-5p hsa-miR-6766-5p hsa-miR-6769b-3p hsa-miR-6771-5p hsa-miR-6778-3p hsa-miR-6779-5p hsa-miR-6780a-3p hsa-miR-6780a-5p hsa-miR-6785-5p hsa-miR-6787-3p hsa-miR-6788-5p hsa-miR-6790-3p hsa-miR-6790-5p hsa-miR-6791-3p hsa-miR-6791-5p hsa-miR-6794-3p hsa-miR-6794-5p hsa-miR-6797-5p hsa-miR-6799-5p
hsa-miR-6807-5p hsa-miR-6819-3p hsa-miR-6821-3p hsa-miR-6825-5p hsa-miR-6829-3p hsa-miR-6836-3p hsa-miR-6838-5p hsa-miR-6840-3p hsa-miR-6842-3p hsa-miR-6842-5p hsa-miR-6844 hsa-miR-6846-3p hsa-miR-6847-5p hsa-miR-6865-3p hsa-miR-6867-5p hsa-miR-6870-5p hsa-miR-6877-3p hsa-miR-6878-3p hsa-miR-6881-3p hsa-miR-6882-5p hsa-miR-6883-5p hsa-miR-6884-5p hsa-miR-6885-3p hsa-miR-6887-3p hsa-miR-6888-5p
hsa-miR-6891-5p hsa-miR-6894-5p hsa-miR-7-1-3p hsa-miR-7-2-3p hsa-miR-7106-5p hsa-miR-7110-5p hsa-miR-7111-3p hsa-miR-7111-5p hsa-miR-7114-3p hsa-miR-7159-5p hsa-miR-7160-5p hsa-miR-7162-3p hsa-miR-759 hsa-miR-764 hsa-miR-767-5p hsa-miR-769-5p hsa-miR-7703 hsa-miR-7977 hsa-miR-8062 hsa-miR-8064 hsa-miR-8073 hsa-miR-8485 hsa-miR-873-5p hsa-miR-887-5p hsa-miR-889-3p
hsa-miR-891b hsa-miR-9-3p hsa-miR-92a-3p hsa-miR-92b-3p hsa-miR-93-5p hsa-miR-98-3p hsa-miR-98-5p
